Organism: Macaca mulatta
Source: Gene Ontology annotations
Aspect: molecular function
Evidence codes: IEA electronic annotation

Genes annotated directly: enables, IEA (4):
GJB6, GJC2, GJA1, GJB2

Further genes annotated to more specific terms (3):
GJA5, GJC1, GJD3

GO term: gap junction channel activity involved in cell communication by electrical coupling
Any gap junction channel activity that is involved in cell communication by electrical coupling.
Identifier: GO:1903763
Synonyms: innexin channel activity involved in cell communication by electrical coupling
Parent terms: is a gap junction channel activity
Child terms with annotated genes: gap junction channel activity involved in cardiac conduction electrical coupling (3)
